Organism: Homo sapiens
Source: Harmonizome dataset Achilles Cell Line Gene Essentiality Profiles
Set type: cell line
Association: gene-cell line associations by sensitivity of cell line to gene knockdown
Measurement: relative cell proliferation

Increased fitness (228):
MAP2K6, SLK, KLF15, PDCD1, TARDBP, MAST2, STX6, TAS2R10, IFT20, RAB17, ACRBP, MIB2, FCRL5, SLC27A6, SACS, NOD2, AGPS, CCL24, CYP4F22, ODC1, RHBDD2, PPP1R12B, AXIN2, HMGXB4, CAPN11,
AGAP6, CARD9, GPR22, NSRP1, CYP27C1, RAB14, CELF3, USP10, RASL10B, OXSR1, SNTB1, VAMP7, AFF1, PDCL, PA2G4, AKT2, KLK11, CHRFAM7A, UROD, MMP24, SYNPR, PTPN7, HIPK1, EHBP1, CDCA8,
ZNF560, PMPCA, LRRK2, CCT2, SOAT2, QTRT2, SLC4A8, ATP5F1A, SLC39A5, PLA2G3, SRGAP3, KAT2A, SKA2, KCNT2, RPS9, KCNJ2, IL17RE, CLTA, INS-IGF2, RAB7A, RWDD2A, ZNF77, PPARG, TBP, POLR2C,
PHB1, DDR2, CDC25B, ACP6, CISH, FAM13A, BAZ2B, SRBD1, USP13, PGM3, ANP32B, ATP2A2, IRF2BP2, RASGRP2, AP3B1, ACR, MAP3K8, INKA2, GBX2, CD151, MOCS2, PITPNM1, PSMD7, RPS6KL1, MAPKAP1,
CCR1, EIF4A3, PSMB1, CCNI, DDX46, ARPC5, AGAP5, AMDHD2, PQBP1, FLT1, CCNE2, DLG2, KDM3A, PDE12, CHRD, PDHA2, EOMES, AMELX, RNF19B, MEX3C, SRSF2, ST8SIA6, REG1B, MCTP1, ACTB,
MGP, HBE1, PGAM1, ABHD2, IQGAP2, NUMA1, ZNF792, MED20, ELMO3, STAMBPL1, TAF4, DGKA, JOSD1, ST8SIA2, LIMD1, ALDOC, VANGL1, ELOB, MED12, MS4A4A, ADNP, PHB2, PIK3CB, BPTF, GSC,
NEFL, PLSCR3, IFNA4, H2BP1, INSM2, TM7SF2, STK17A, FMNL1, ARPC1B, PCDHB10, DCHS1, SLC37A2, KRT79, NDUFB3, DAP, AFP, LYRM2, MYEF2, GLT8D1, PDIK1L, CCL14, ACHE, P2RY6, VHLL, SOX5,
CD58, RBX1, RPS15A, RSPO3, SIRT5, ADAM22, PSMD13, CYP11B2, HYLS1, TGM5, HOXB8, RARB, POFUT1, IFNA17, BIRC6, STK35, MSH2, OTUD7B, RORA, SERPINB2, TWF1, REG3A, EEF1D, DLG5, SLC12A8,
EME1, MAP3K11, UGT1A7, NUDT9, TNFSF13B, MKX, ZNF599, ESM1, THOC7, ZNF81, TOX2, NEB, SLC2A5, PLS3, ZNF345, MBIP, RNF25, P2RX2, CXCL16, ZNF788P, CD302, CTSG, NCBP2, BRIP1, LY75-CD302,
RTF1, KCTD8, ACSL6

Decreased fitness (176):
ZBTB22, STEAP3, TNP1, OR4D1, SLC35D4, TP53, ART5, SERTAD3, MPO, UBA52, CLCA3P, XYLT2, ING2, CRELD1, BBS4, TNFRSF14, GOPC, TGFBR1, ATP6V1B2, STK3, CRK, CIB3, CAMK4, TM9SF3, CYSLTR1,
RAD23A, RPS6KA4, NLRP12, KAT14, APOC3, ADAM17, FAM131B, ADGRG5, GLIS1, TGIF2, PRSS33, PRDX1, SEC23A, CAMK2G, HTT, ERVW-1, GALNT4, SP7, ZNF420, ZNF324, FBXO17, MYCN, SLC15A2, KIR2DS1, PRDM11,
ENPP3, PIM1, ADAMTS13, KIR2DS2, PCDHAC1, MAPK4, B3GNT2, VRK3, RBKS, PTGR1, DPM1, DDOST, CHRNG, NINJ2, POU3F4, THOC6, NDUFA1, KCNA6, TMF1, DHX58, KIR3DS1, PEBP4, NGF, ALG13, GAL,
ZNF620, DGKH, ZBTB17, CBX7, LOC93432, AIPL1, NCR1, ARHGAP24, PARP6, FBXO27, RARS2, CDO1, MORC3, NAMPT, ZNF84, RBM10, LPAR1, LTB, TFRC, SCAF11, SLC45A2, ZNF426, RABEP1, TULP3, ATR,
D2HGDH, TWIST1, DLX3, H1-10, ADRB3, C1QA, SCN1B, PGM1, RGS9, H3C7, CTSB, PIK3CG, DYRK1B, TWNK, PMM1, PPFIBP1, CHD6, TEAD3, MICAL3, DELEC1, ARHGDIB, PDHA1, SPATS2L, ZNF461, TGFBR2,
TICAM2, RDH5, PRICKLE1, RABGGTA, ARSA, POLE, CALML3, TCF7, TSHZ1, SMG1, TXN, CTRL, NMRAL1, ZNF621, HSDL2, SMARCC1, RNMT, MAPK13, GRIA4, DAG1, COX6B2, C5AR1, DEGS2, LOC442028, TLR5,
DYNLT3, PSMF1, COX6B1, ASNS, SULT2A1, PPTC7, PTDSS1, TMED7-TICAM2, IRF2BP1, PTGER2, ATG4C, FBXO21, CRX, IRS2, KDM4A, ADCK5, ABCC8, GRK4, RAP1B, H2AB2, PLD2, DNAJC12, RCSD1, DFFA, FXYD2,
SSX1

Set: COV504
cell line derived from ovary (Cancer Cell Line Encyclopedia)
